Organism: Homo sapiens
Source: Harmonizome
Sets of proteins targeted by drugs by manual literature curation

UGT1A1 (Raltegravir)
CASP3 (N-[3-(2-fluoroethoxy)phenyl]-N'-(1,3,4-trioxo-1,2,3,4-tetrahydroisoquinolin-6-yl)butanediamide)
PKIA, PRKACA ((2R)-2-(4-CHLOROPHENYL)-2-PHENYLETHANAMINE)
LTF, PLA2G2E, PTGS2 (Nimesulide)
PARP1 (NU1025; A member of the class of quinazolines that is quinazolin-4(1H)-one substituted by a hydroxy group at position 8 and a methyl group at position 2. It has been shown to exhibit inhibitory activity against poly(ADP-ribose) polymerase. (Chemical Entities of Biological Interest Ontology, CHEBI_75399))
DRD1, DRD2 (Acetophenazine)
PDPK1 (7-Hydroxystaurosporine)
IFNG (VIR201)
PLA2G1B, PLA2G2E (P-Anisic Acid)
ALDH2, CYP2E1, CYP3A5, DBH (Disulfiram; An organic disulfide that is 1,1'-[disulfanediylbis(carbonothioylimino)]diethane substituted by ethyl groups at the N atom. An EC 1.2.1.3 [aldehyde dehydrogenase (NAD+)] inhibitor, it is used as an alcohol deterrent. (Chemical Entities of Biological Interest Ontology, CHEBI_4659))
TNFSF11 (Denosumab)
CDK1, CDK5, MAPK1 (Olomoucine)
HAL, HARS1, HDC, SLC16A10, SLC38A3 (L-Histidine; The L-enantiomer of the amino acid histidine. (Chemical Entities of Biological Interest Ontology, CHEBI_15971))
PLA2G1B (Heptanoic Acid)
AKR1D1, CYP3A7, SRD5A1, SRD5A2 (Finasteride; An aza-steroid that is a synthetic drug for the treatment of benign prostatic hyperplasia. (Chemical Entities of Biological Interest Ontology, CHEBI_5062))
CAMK2A, UBA1 (Hexatantalum Dodecabromide)
CYP2C9 (Sulfisoxazole; A sulfonamide antibacterial with an oxazole substituent. It has antibiotic activity against a wide range of gram-negative and gram-positive organisms. (Chemical Entities of Biological Interest Ontology, CHEBI_102484))
PRSS1 (CRA_9785)
CYP1A1, CYP2B6, CYP2E1, CYP3A7, CYP51A1 (Itraconazole; A dioxolane that has formula C35H38Cl2N8O4. (Chemical Entities of Biological Interest Ontology, CHEBI_6076))
PRSS1 (ZK-806711)
SLC22A6, TYMP (Cidofovir)
PDE4A, PDE4B, PDE4C, PDE4D (Roflumilast)
DRD2, HTR2A (BL-1020)
OPRD1, OPRK1, OPRM1 (Carfentanil)
HTR3A (DDP733)
CA2 (3,5-Difluorobenzenesulfonamide; A sulfonamide that has formula C6H5F2NO2S. (Chemical Entities of Biological Interest Ontology, CHEBI_42566))
TLR7 (Isatoribine)
ACCS, IL4I1 (Vinylglycine)
ABCC2, ABCG2, AGTR1, PPARG (Telmisartan)
SLC22A2, SLC22A4, SLC22A6, TOP2A (Levofloxacin; An optically active form of ofloxacin having (S)-configuration; an inhibitor of bacterial topoisomerase IV and DNA gyrase (Chemical Entities of Biological Interest Ontology, CHEBI_63598))

Collection: DrugBank Drug Targets
